Tyrosinemia type 2 ORPHA:28378
Homo sapiens, Enrichr library Orphanet Augmented 2021

Set type: genes associated with a disease
Resource: http://www.orphadata.org/

Genes (101):
- A1CF (APOBEC1 complementation factor)
- ABCC6 (ATP binding cassette subfamily C member 6)
- ABCG5 (ATP binding cassette subfamily G member 5)
- ABCG8 (ATP binding cassette subfamily G member 8)
- ACOT12 (acyl-CoA thioesterase 12)
- ACSM2B (acyl-CoA synthetase medium chain family member 2B)
- ADH4 (alcohol dehydrogenase 4 (class II), pi polypeptide)
- AFM (afamin)
- AGXT (alanine--glyoxylate aminotransferase)
- AGXT2 (alanine--glyoxylate aminotransferase 2)
- AHSG (alpha 2-HS glycoprotein)
- AKR1C4 (aldo-keto reductase family 1 member C4)
- AKR1D1 (aldo-keto reductase family 1 member D1)
- ALB (albumin)
- ANGPTL3 (angiopoietin like 3)
- APCS (amyloid P component, serum)
- APOA2 (apolipoprotein A2)
- APOA5 (apolipoprotein A5)
- APOC1P1 (apolipoprotein C1 pseudogene 1)
- APOC3 (apolipoprotein C3)
- APOC4 (apolipoprotein C4)
- APOF (apolipoprotein F)
- APOH (apolipoprotein H)
- BHMT (betaine--homocysteine S-methyltransferase)
- C3P1 (complement 3 precursor pseudogene)
- C8A (complement C8 alpha chain)
- C8B (complement C8 beta chain)
- C9 (complement C9)
- CCL16 (C-C motif chemokine ligand 16)
- CCND2P1 (cyclin D2 pseudogene 1)
- CFHR1 (complement factor H related 1)
- CFHR2 (complement factor H related 2)
- CFHR4 (complement factor H related 4)
- CFHR5 (complement factor H related 5)
- CPB2 (carboxypeptidase B2)
- CPN1 (carboxypeptidase N subunit 1)
- CRP (C-reactive protein)
- CYP1A2 (cytochrome P450 family 1 subfamily A member 2)
- CYP2B6 (cytochrome P450 family 2 subfamily B member 6)
- CYP2C9 (cytochrome P450 family 2 subfamily C member 9)
- CYP3A4 (cytochrome P450 family 3 subfamily A member 4)
- CYP4A11 (cytochrome P450 family 4 subfamily A member 11)
- CYP8B1 (cytochrome P450 family 8 subfamily B member 1)
- F11 (coagulation factor XI)
- F13B (coagulation factor XIII B chain)
- F2 (coagulation factor II, thrombin)
- F9 (coagulation factor IX)
- FETUB (fetuin B)
- FGA (fibrinogen alpha chain)
- FGB (fibrinogen beta chain)
- FGG (fibrinogen gamma chain)
- FGL1 (fibrinogen like 1)
- G6PC1 (glucose-6-phosphatase catalytic subunit 1)
- GC (GC vitamin D binding protein)
- HAMP (hepcidin antimicrobial peptide)
- HAO1 (hydroxyacid oxidase 1)
- HAO2 (hydroxyacid oxidase 2)
- HP (haptoglobin)
- HRG (histidine rich glycoprotein)
- HSD17B13 (hydroxysteroid 17-beta dehydrogenase 13)
- ITIH1 (inter-alpha-trypsin inhibitor heavy chain 1)
- KLB (klotho beta)
- KNG1 (kininogen 1)
- MBL2 (mannose binding lectin 2)
- MTND4P20 (MT-ND4 pseudogene 20)
- NR1I3 (nuclear receptor subfamily 1 group I member 3)
- OR10J6P (olfactory receptor family 10 subfamily J member 6 pseudogene)
- OTC (ornithine transcarbamylase)
- PAH (phenylalanine hydroxylase)
- PLA2G12B (phospholipase A2 group XIIB)
- PLG (plasminogen)
- PON1 (paraoxonase 1)
- PRODH2 (proline dehydrogenase 2)
- SAA4 (serum amyloid A4, constitutive)
- SERPINA10 (serpin family A member 10)
- SERPINA11 (serpin family A member 11)
- SERPINA4 (serpin family A member 4)
- SERPINA6 (serpin family A member 6)
- SERPINA7 (serpin family A member 7)
- SERPINC1 (serpin family C member 1)
- SLC13A5 (solute carrier family 13 member 5)
- SLC17A1 (solute carrier family 17 member 1)
- SLC17A2 (solute carrier family 17 member 2)
- SLC22A10 (solute carrier family 22 member 10 (gene/pseudogene))
- SLC22A7 (solute carrier family 22 member 7)
- SLC22A9 (solute carrier family 22 member 9)
- SLC25A47 (solute carrier family 25 member 47)
- SLC27A5 (solute carrier family 27 member 5)
- SLC2A2 (solute carrier family 2 member 2)
- SLCO1B1 (solute carrier organic anion transporter family member 1B1)
- SMUG1P1 (single-strand-selective monofunctional uracil-DNA glycosylase 1 pseudogene 1)
- SULT2A1 (sulfotransferase family 2A member 1)
- TAT (tyrosine aminotransferase)
- UGT1A1 (UDP glucuronosyltransferase family 1 member A1)
- UGT1A4 (UDP glucuronosyltransferase family 1 member A4)
- UGT2B10 (UDP glucuronosyltransferase family 2 member B10)
- UGT2B15 (UDP glucuronosyltransferase family 2 member B15)
- UGT2B27P (UDP glucuronosyltransferase family 2 member B27, pseudogene)
- UGT2B4 (UDP glucuronosyltransferase family 2 member B4)
- UPB1 (beta-ureidopropionase 1)
- UROC1 (urocanate hydratase 1)
